Organism: Homo sapiens
Source: Enrichr library DisGeNET
Set type: genes associated with a disease
Resource: https://www.disgenet.org

Genes (28):
- ALX4 (ALX homeobox 4)
- ASCL1 (achaete-scute family bHLH transcription factor 1)
- COL4A5 (collagen type IV alpha 5 chain)
- CREBBP (CREB binding lysine acetyltransferase)
- CRKL (CRK like proto-oncogene, adaptor protein)
- DMD (dystrophin)
- EXT1 (exostosin glycosyltransferase 1)
- FLI1 (Fli-1 proto-oncogene, ETS transcription factor)
- GK (glycerol kinase)
- GLI3 (GLI family zinc finger 3)
- HBA1 (hemoglobin subunit alpha 1)
- HBA2 (hemoglobin subunit alpha 2)
- IGF1 (insulin like growth factor 1)
- KANSL1 (KAT8 regulatory NSL complex subunit 1)
- MFAP4 (microfibril associated protein 4)
- MSX2 (msh homeobox 2)
- NR0B1 (nuclear receptor subfamily 0 group B member 1)
- PAX6 (paired box 6)
- PDK1 (pyruvate dehydrogenase kinase 1)
- PKD1 (polycystin 1, transient receptor potential channel interacting)
- PRKD1 (protein kinase D1)
- PRODH (proline dehydrogenase 1)
- RAI1 (retinoic acid induced 1)
- RPGR (retinitis pigmentosa GTPase regulator)
- SLC2A10 (solute carrier family 2 member 10)
- TBX1 (T-box transcription factor 1)
- TSC2 (TSC complex subunit 2)
- WT1 (WT1 transcription factor)

Gene list: Contiguous gene syndrome
